Organism: Xenopus tropicalis
Source: Gene Ontology annotations
Aspect: biological process
Evidence codes: IBA biological aspect of ancestor; IEA electronic annotation

Genes annotated directly (4):
- gdap1 (ganglioside induced differentiation associated protein 1): involved in, IBA
- mff: acts upstream of or within, IEA
- mtfp1: involved in, IBA
- mtfr1l: involved in, IBA

Genes annotated directly: acts upstream of or within, IEA | involved in, IBA (4):
dnm1l, fis1, mtfr1, mtfr2

Further genes annotated to more specific terms (1):
- slc25a46 (solute carrier family 25 member 46)

GO term: mitochondrial fission
The division of a mitochondrion within a cell to form two or more separate mitochondrial compartments.
Identifier: GO:0000266
Synonyms: mitochondrial division
Parent terms: is a mitochondrion organization; is a organelle fission
Child terms with annotated genes: mitochondrial membrane fission (1)
